ovary (part 3 of 7)
Mus musculus, Alliance of Genome Resources curated wild-type expression

Identifier: EMAPA:17962
Parent terms: is a gonad; is a organ; part of female reproductive system
Child terms with annotated genes: surface epithelium of ovary (41); germ cell of ovary (1714); rete ovarii of ovary (9); mesenchymal stroma of ovary (133); developing vasculature of ovary (21); vasculature of ovary (4); corpus luteum (54); tunica albuginea of ovary (3); ovigerous cord (1649); ovary follicle (278); ovary theca (36); ovary cortex (3); ovary medulla (1)
Aspect: anatomical structure
Further genes annotated only to more specific terms: 812

Genes expressed here, continued:
- Cybrd1: (TS20, RT-PCR) PMID:19864314; (TS21, RT-PCR) PMID:19864314
- Angptl4: (TS28, knock-in reporter) PMID:24194600
- St14 (suppression of tumorigenicity 14 (colon carcinoma)): (TS28, RT-PCR) PMID:20152175
- Khdrbs3 (KH domain containing, RNA binding, signal transduction associated 3): (TS28, RT-PCR) PMID:18321792; (TS23, RNA in situ)
- Fnta: (TS28, RT-PCR); (TS28, knock-in reporter) PMID:24194600
- Retreg1: (TS28, northern) PMID:19838196
- Mest: (TS21, RNA in situ) PMID:14595844; (TS22, RT-PCR) PMID:20168089
- Syne3: (TS28, RT-PCR) PMID:22826121; (TS28, knock-in reporter) PMID:24194600; 1 more
- Dnmt3a: (TS25, RT-PCR) PMID:15739230; (TS23, RT-PCR) PMID:15739230; 6 more
- Cd38: (TS28, RT-PCR)
- Zfyve9: (TS23, RNA in situ)
- Hnrnpab: (TS28, knock-in reporter) PMID:24194600
- Atf3: (TS28, RT-PCR); (TS28, knock-in reporter) PMID:24194600
- Hmbs: (TS28, knock-in reporter) PMID:24194600
- Igf2r: (TS22, RT-PCR) PMID:20168089; (TS28, RT-PCR)
- Ppp2r5c: (TS28, northern) PMID:15095873
- Rbpms2 (RNA binding protein with multiple splicing 2): (TS28, RT-PCR) PMID:17431699
- Kdr: (TS28, knock-in reporter) PMID:20848132; (TS28, RT-PCR); 3 more
- Ece2: (TS28, northern) PMID:10811845
- B3gnt2: (TS28, RT-PCR)
- Zfp68: (TS23, RNA in situ)
- Atp13a2: (TS28, knock-in reporter) PMID:24194600
- Apc: (TS28, RT-PCR); (TS23, RNA in situ)
- Wls: (TS22, immunohistochemistry) PMID:20549736
- Pacsin2: (TS28, knock-in reporter) PMID:24194600
- Boc: (TS23, RNA in situ); (TS28, knock-in reporter) PMID:24194600
- Rplp0: (TS28, northern) PMID:18391541; (TS22, RT-PCR) PMID:18391541
- Elp5: (TS23, RNA in situ)
- Gck: (TS28, RT-PCR)
- Ccnb1: (TS28, RT-PCR); (TS28, northern) PMID:1280449; 1 more
- Tmtc3: (TS28, knock-in reporter) PMID:24194600
- Snai2: (TS23, RNA in situ); (TS28, western) PMID:25092544
- Ppp3ca: (TS23, RNA in situ)
- Rfx7: (TS28, knock-in reporter) PMID:24194600
- Prdm6 (PR domain containing 6): (TS28, northern) PMID:17662997; (TS28, northern) PMID:16537907
- Porcn: (TS23, RNA in situ)
- Lnx2: (TS28, RT-PCR) PMID:36674899
- Mdm2: (TS23, RNA in situ); (TS28, RT-PCR) PMID:8660994; 1 more
- Bmi1: (TS28, knock-in reporter) PMID:24194600; (TS28, western) PMID:9571155; 1 more
- Sox6: (TS23, RNA in situ); (TS28, RT-PCR)
- Stx18: (TS28, knock-in reporter) PMID:24194600
- Zfp937: (TS23, RNA in situ)
- Scg3: (TS28, RT-PCR)
- Prkaa2: (TS28, knock-in reporter) PMID:24194600
- Usp38: (TS28, knock-in reporter) PMID:24194600
- Chd3: (TS23, RNA in situ)
- Sycp2l: (TS28, western) PMID:26362258; (TS28, immunohistochemistry) PMID:26362258; 1 more
- Ephb4: (TS23, RNA in situ); (TS28, RT-PCR)
- Pkhd1l1: (TS23, RNA in situ)
- Bcor: (TS28, RT-PCR) PMID:17344103
- Ctnnbip1: (TS28, knock-in reporter) PMID:24194600; (TS23, RNA in situ)
- Nr4a2: (TS23, RNA in situ)
- Vasn: (TS22, knock-in reporter) PMID:22426063
- Wnt4: (TS28, RT-PCR) PMID:25725066; (TS28, RT-PCR) PMID:18351675; 46 more
- Rxfp1: (TS28, RT-PCR) PMID:15256493
- Igfl3: (TS28, knock-in reporter) PMID:24194600
- Mrps17 (mitochondrial ribosomal protein S17): (TS23, RNA in situ)
- Smad4: (TS28, northern) PMID:9420335; (TS23, RT-PCR) PMID:35084365; 2 more
- Egln1 (egl-9 family hypoxia-inducible factor 1): (TS23, RNA in situ)
- Oog1: (TS24, RT-PCR) PMID:12890732; (TS28, RT-PCR) PMID:12890732; 4 more
- Cckar: (TS22, RT-PCR) PMID:10860839
- Map4k3: (TS23, RNA in situ)
- Bdnf: (TS24, RT-PCR) PMID:20175187; (TS24, RT-PCR) PMID:14507777; 6 more
- Pspc1: (TS20, RNA in situ)
- Mir9-3: (TS28, RT-PCR) PMID:17597072
- Mapk3: (TS25, western) PMID:38310234; (TS28, RT-PCR); 1 more
- Kpnb1: (TS28, western) PMID:17654710; (TS28, western) PMID:26399853; 10 more
- Kpna3: (TS28, western) PMID:26399853; (TS22, immunohistochemistry) PMID:26399853; 3 more
- Lif: (TS28, RNase protection) PMID:7689430
- Fermt2: (TS28, RT-PCR) PMID:16876785
- Nfatc2: (TS23, RNA in situ)
- Cxxc4: (TS21, RNA in situ)
- Rhox6: (TS23, RNA in situ); (TS23, RNA in situ) PMID:21267068; 1 more
- Mtcp1: (TS28, RT-PCR)
- D1Pas1: (TS28, knock-in reporter) PMID:24194600
- Tex19.2: (TS28, RT-PCR) PMID:18096721; (TS21, RNA in situ) PMID:22447323; 4 more
- Pard3: (TS28, knock-in reporter) PMID:24194600
- Rnaset2b: (TS23, RNA in situ) PMID:21267068; (TS28, knock-in reporter) PMID:24194600
- Tgfbrap1: (TS28, western) PMID:20961651
- Dph1: (TS22, RT-PCR) PMID:11527402
- Cd47: (TS28, RT-PCR)
- Prkx: (TS28, RT-PCR) PMID:10729225
- Zfp106: (TS28, RT-PCR) PMID:27418600; (TS28, northern) PMID:27418600; 1 more
- Dicer1: (TS28, knock-in reporter) PMID:24194600
- Rufy1: (TS23, RNA in situ)
- Foxn2: (TS28, RT-PCR) PMID:24982181; (TS23, RNA in situ)
- Msrb1: (TS23, RNA in situ)
- Rp9: (TS28, knock-in reporter) PMID:24194600
- Fzd4 (frizzled class receptor 4): (TS28, RT-PCR) PMID:18351675; (TS28, RT-PCR) PMID:17532316; 2 more
- Cog2: (TS23, RNA in situ)
- Zscan12: (TS23, RNA in situ)
- D11Pas76: (TS28, RT-PCR) PMID:12383505
- D11Pas78: (TS28, RT-PCR) PMID:12383505
- Bmpr2: (TS24, RT-PCR) PMID:21084449; (TS20, RT-PCR) PMID:21084449; 3 more
- Slc39a2: (TS28, RT-PCR) PMID:14525987; (TS28, RT-PCR) PMID:17506078
- Ctsc: (TS28, RT-PCR)
- Brd2: (TS28, RNA in situ) PMID:9811568; (TS28, western) PMID:9811568; 1 more
- Ppp1r26: (TS28, knock-in reporter) PMID:24194600
- Sp110: (TS23, RNA in situ)
- Rnf121: (TS23, RNA in situ); (TS28, knock-in reporter) PMID:24194600
- Tubb3: (TS26, immunohistochemistry) PMID:40105200
- Gdnf: (TS21, RT-PCR) PMID:21123517; (TS21, RT-PCR) PMID:19864314; 3 more
- Rnf34: (TS23, RNA in situ)
- Abcg2: (TS28, knock-in reporter) PMID:24194600
- Syt9: (TS27, RT-PCR) PMID:17431699; (TS24, RT-PCR) PMID:17431699; 2 more
- Ubr2: (TS28, knock-in reporter) PMID:24194600
- Prkcq (protein kinase C, theta): (TS28, RT-PCR)
- Arfgap2: (TS23, RNA in situ)
- Sod1: (TS28, RT-PCR) PMID:12466854; (TS28, northern) PMID:8165054
- Bcl6: (TS28, RT-PCR)
- Rai1 (retinoic acid induced 1): (TS23, RNA in situ)
- Epn3: (TS28, knock-in reporter) PMID:24194600
- Cdkn1a: (TS21, RNA in situ); (TS23, RT-PCR) PMID:35084365; 1 more
- Phf3: (TS23, RNA in situ)
- Sox18: (TS28, knock-in reporter) PMID:24194600
- Faap20: (TS28, western) PMID:25917546; (TS28, knock-in reporter) PMID:25917546
- Smad6: (TS25, RT-PCR) PMID:38310234; (TS23, RT-PCR) PMID:38310234
- 4930563E22Rik (RIKEN cDNA 4930563E22 gene): (TS28, knock-in reporter) PMID:24194600
- Plp1: (TS28, RT-PCR) PMID:9253653
- Tbx2: (TS28, northern) PMID:7920656; (TS21, RNA in situ) PMID:22223620; 1 more
- Hes1: (TS27, RT-PCR) PMID:22652674; (TS23, RT-PCR) PMID:35084365; 3 more
- Adora2b: (TS28, RT-PCR); (TS28, knock-in reporter) PMID:24194600
- Cd14: (TS28, RT-PCR)
- Zscan20: (TS23, RNA in situ)
- Gpr137b: (TS28, knock-in reporter) PMID:24194600
- Dyrk3: (TS28, northern) PMID:11159515
- Myf5: (TS28, RT-PCR)
- Ccl4: (TS23, RNA in situ)
- Ep400: (TS28, knock-in reporter) PMID:24194600
- Zic3: (TS28, RNase protection) PMID:8557628
- Tarbp1: (TS28, knock-in reporter) PMID:24194600
- Slc35e2: (TS28, knock-in reporter) PMID:24194600
- Ubxn2a: (TS28, knock-in reporter) PMID:24194600
- Slc38a12: (TS28, knock-in reporter) PMID:24194600
- Cenpo: (TS28, knock-in reporter) PMID:24194600
- Khsrp: (TS22, RNA in situ) PMID:11044607
- Adcyap1r1: (TS28, knock-in reporter) PMID:24194600
- Xist: (TS20, RT-PCR) PMID:41255714; (TS20, RT-PCR) PMID:7999045; 7 more
- Adrb1: (TS28, RT-PCR)
- L1td1 (LINE-1 type transposase domain containing 1): (TS21, RNA in situ) PMID:21148109
- Ppp2r5d: (TS28, northern) PMID:15095873
- Ctu2: (TS21, RNA in situ) PMID:14595844
- Mapkbp1: (TS28, knock-in reporter) PMID:24194600
- Lrrc15: (TS28, knock-in reporter) PMID:24194600
- Ndc1: (TS28, RT-PCR) PMID:24045954
- Evl: (TS28, knock-in reporter) PMID:24194600; (TS28, western) PMID:10069337
- Rec114: (TS28, RT-PCR) PMID:30388401; (TS25, RT-PCR) PMID:30388401; 2 more
- Prmt2: (TS28, RT-PCR) PMID:12466854
- Nrcam: (TS28, knock-in reporter) PMID:24194600
- Lmcd1: (TS23, RNA in situ); (TS21, RNA in situ)
- Magea4: (TS22, RT-PCR); (TS26, RT-PCR)
- Plk4: (TS28, RT-PCR)
- Ripk4: (TS28, RT-PCR) PMID:12466854
- Sdf4: (TS28, RT-PCR)
- Tnf (tumor necrosis factor): (TS28, RT-PCR)
- Pbx3 (pre B cell leukemia homeobox 3): (TS28, RT-PCR) PMID:11335119; (TS22, RNA in situ) PMID:16434237; 1 more
- Zfp382: (TS23, RNA in situ)
- Smurf2: (TS28, knock-in reporter) PMID:24194600; (TS23, RNA in situ)
- Stat5a: (TS28, RT-PCR); (TS25, RT-PCR) PMID:27050391; 2 more
- Htr4: (TS28, knock-in reporter)
- Rab3ip: (TS28, knock-in reporter) PMID:24194600
- Map3k1 (mitogen-activated protein kinase kinase kinase 1): (TS28, RT-PCR)
- Gja10: (TS28, RT-PCR) PMID:10329667
- Bicdl1: (TS28, western) PMID:20360680; (TS28, knock-in reporter) PMID:24194600
- Mrpl51: (TS28, knock-in reporter) PMID:24194600
- Irx1: (TS28, knock-in reporter) PMID:24194600
- Pla2g12a: (TS28, RT-PCR) PMID:11278438
- Ssc5d: (TS28, RT-PCR) PMID:21217009
- Rbsn: (TS23, RNA in situ)
- Birc6: (TS23, RNA in situ)
- Pou5f1: (TS21, RNA in situ) PMID:16990585; (TS21, RNA in situ) PMID:14550793; 56 more
- Rerg: (TS20, RT-PCR) PMID:19864314; (TS21, RT-PCR) PMID:19864314
- Gmnc: (TS28, RT-PCR) PMID:26882546; (TS28, RT-PCR) PMID:24982181
- Sycp1: (TS24, western) PMID:10794082; (TS24, RT-PCR) PMID:14648882; 17 more
- Snapc2: (TS23, RNA in situ)
- Smarca4: (TS23, RNA in situ); (TS28, northern) PMID:7904967
- Pepd: (TS28, RT-PCR); (TS20, RNA in situ)
- Psmc5: (TS28, northern) PMID:9173976
- Pom121: (TS28, knock-in reporter) PMID:24194600
- Cnp (2',3'-cyclic nucleotide 3' phosphodiesterase): (TS28, knock-in reporter) PMID:24194600
- Tbc1d1: (TS28, knock-in reporter) PMID:24194600
- Tox4: (TS23, RNA in situ); (TS28, knock-in reporter) PMID:24194600
- Csf1r: (TS28, RT-PCR) PMID:20504948; (TS23, RNA in situ)
- Padi2: (TS21, RT-PCR) PMID:30185873
- Ngf: (TS28, RT-PCR)
- Myl9: (TS21, RNA in situ)
- Gmnn: (TS28, RT-PCR) PMID:26882546
- Rbm3: (TS28, knock-in reporter) PMID:24194600
- Tomm6: (TS23, RNA in situ); (TS28, knock-in reporter) PMID:24194600
- Dppa3: (TS28, northern) PMID:11900980; (TS26, RT-PCR) PMID:17567914; 9 more
- Nanos2: (TS20, RT-PCR) PMID:20707993; (TS20, RT-PCR) PMID:20833365; 8 more
- Tbx15: (TS23, RNA in situ)
- Slc22a6: (TS28, RT-PCR)
- Maz (MYC-associated zinc finger protein (purine-binding transcription factor)): (TS23, RNA in situ)
- Stim1: (TS23, RNA in situ) PMID:21267068
- Ccn2: (TS21, RT-PCR) PMID:28118982; (TS24, immunohistochemistry) PMID:18481203; 1 more
- Nusap1: (TS28, RT-PCR) PMID:20807801; (TS28, northern) PMID:20807801; 1 more
- Egfl7: (TS28, northern) PMID:15162510; (TS28, RT-PCR) PMID:15162510
- Zbtb17 (zinc finger and BTB domain containing 17): (TS23, RNA in situ)
- Cspp1: (TS28, RT-PCR) PMID:17431699
- Cidec: (TS28, RT-PCR)
- Birc5: (TS23, RNA in situ)
- Pla2g2d: (TS28, knock-in reporter) PMID:24194600
- Nek10: (TS28, knock-in reporter) PMID:24194600
- Tspan3: (TS28, northern) PMID:12051830
- Erbb4: (TS23, RT-PCR) PMID:35084365
- Fancg (Fanconi anemia, complementation group G): (TS28, western) PMID:11918676; (TS22, RT-PCR) PMID:10951504
- Ifnar1: (TS22, RNA in situ) PMID:12466854; (TS28, RT-PCR) PMID:12466854; 1 more
- Serpinb6a: (TS20, RNA in situ) PMID:16175637; (TS28, northern) PMID:16175637; 3 more
- Lrat: (TS28, knock-in reporter) PMID:24194600
- Krt17: (TS28, knock-in reporter) PMID:24194600
- Zmynd8: (TS23, RNA in situ)
- Bmyc: (TS23, RNA in situ)
- Jag2 (jagged 2): (TS28, knock-in reporter) PMID:24194600; (TS26, western) PMID:22652674; 4 more
- Lrch1: (TS28, knock-in reporter) PMID:24194600
- Hgf: (TS28, RT-PCR)
- Fbxw11 (F-box and WD-40 domain protein 11): (TS23, RNA in situ)
- Gstm6: (TS24, RT-PCR) PMID:19098141; (TS24, RNA in situ) PMID:19098141; 7 more
- Grcc10: (TS28, knock-in reporter) PMID:24194600
- Slc39a1: (TS28, northern) PMID:14525987; (TS28, RT-PCR) PMID:14525987; 1 more
- Lig3: (TS28, RT-PCR) PMID:12383505
- Ppp3cb (protein phosphatase 3, catalytic subunit, beta isoform): (TS23, RNA in situ)
- Cldn13: (TS28, knock-in reporter) PMID:24194600
- Tnfrsf1a: (TS28, knock-in reporter) PMID:24194600
- Morc3: (TS22, RNA in situ) PMID:12466854
- Repin1 (replication initiator 1): (TS23, RNA in situ)
- Krtap11-1: (TS28, RT-PCR) PMID:12466854; (TS22, RNA in situ) PMID:12466854
- Ndn: (TS22, RT-PCR) PMID:20168089; (TS28, northern) PMID:14593116
- Rnf220: (TS23, RNA in situ)
- Vax1: (TS28, knock-in reporter) PMID:24194600
- Rest (RE1-silencing transcription factor): (TS23, RNA in situ); (TS21, RNA in situ) PMID:7871435
- H2-D1: (TS23, RNA in situ); (TS28, RT-PCR); 1 more
- Glg1: (TS28, northern) PMID:20023171
- Zfp574: (TS23, RNA in situ)
- Scn9a: (TS28, RT-PCR)
- Egf: (TS28, RT-PCR)
- Tnk1: (TS28, knock-in reporter) PMID:24194600
- Malat1: (TS28, northern) PMID:17270048
- Slc6a3: (TS28, knock-in reporter) PMID:24194600
- Mogs: (TS28, knock-in reporter) PMID:24194600
- Zp1: (TS27, RT-PCR) PMID:19014927; (TS28, RT-PCR) PMID:18354036
- Pdss2: (TS28, knock-in reporter) PMID:24194600
- Mtus1: (TS23, RNA in situ)
- Nlrp4c: (TS27, RT-PCR) PMID:15590904; (TS28, RT-PCR) PMID:15590904; 1 more
- Fbxo11: (TS23, RNA in situ); (TS28, knock-in reporter) PMID:24194600
- Rras: (TS28, RT-PCR)
- Kmt5b: (TS23, RNA in situ)
- Cabp5: (TS28, knock-in reporter) PMID:24194600
- Ghsr: (TS28, knock-in reporter) PMID:24194600
- Aldh1a1: (TS28, western) PMID:10570467; (TS21, immunohistochemistry) PMID:32494737; 6 more
- Cd53: (TS28, RT-PCR)
- Mad2l1: (TS23, RNA in situ)
- Twsg1: (TS28, RT-PCR)
- Esyt2: (TS28, knock-in reporter) PMID:24194600
- Gabarapl2: (TS28, knock-in reporter) PMID:24194600
- Naca: (TS21, RNA in situ) PMID:14595844
- Gabbr1: (TS28, RT-PCR)
- Col9a1: (TS20, RT-PCR) PMID:12606408; (TS20, RNA in situ)
- Mtf1: (TS28, knock-in reporter) PMID:24194600
- Ssbp2: (TS28, knock-in reporter) PMID:24194600
- Tcaim: (TS28, knock-in reporter) PMID:24194600
- Syce3: (TS26, RT-PCR) PMID:22826121
- Fras1: (TS28, RT-PCR) PMID:17462874
- Pcnt: (TS28, RT-PCR) PMID:12466854; (TS20, RNA in situ); 2 more
- Trim12c: (TS23, RNA in situ)
- Klk1b4: (TS28, RT-PCR)
- Rps5: (TS28, RT-PCR) PMID:12466854
- Nup62: (TS28, knock-in reporter) PMID:24194600
- Clcn3: (TS28, knock-in reporter) PMID:24194600
- Gstt2: (TS28, RT-PCR)
- Meioc: (TS22, RT-PCR) PMID:26742488; (TS21, RT-PCR) PMID:26742488; 2 more
- Psmb3: (TS21, RNA in situ) PMID:14595844
- Lss: (TS22, RNA in situ) PMID:12466854; (TS28, RT-PCR) PMID:12466854
- Rxfp4: (TS28, knock-in reporter) PMID:24194600
- Asb8: (TS28, knock-in reporter) PMID:24194600
- Cnr2: (TS28, RT-PCR)
- Nampt: (TS20, RNA in situ)
- Ofd1: (TS21, RNA in situ)
- Ccdc88c (coiled-coil domain containing 88C): (TS28, knock-in reporter) PMID:24194600
- Mrtfb: (TS23, RNA in situ)
- Shmt1: (TS28, knock-in reporter) PMID:24194600
- Sprr2a1: (TS20, RNA in situ) PMID:19301398
- Zfp420: (TS28, knock-in reporter) PMID:24194600
- Atp5pf: (TS22, RNA in situ) PMID:12466854; (TS28, RT-PCR) PMID:12466854
- Rrp8: (TS28, knock-in reporter) PMID:24194600
- Ciz1: (TS28, RT-PCR) PMID:22366453; (TS23, RNA in situ)
- Sprr1b: (TS28, knock-in reporter) PMID:24194600
- Sertad2: (TS23, RNA in situ)
- Usp16: (TS28, RT-PCR) PMID:12466854; (TS28, RT-PCR) PMID:35640597
- Zfp932 (zinc finger protein 932): (TS28, RT-PCR) PMID:21177534
- Zcchc14: (TS23, RNA in situ)
- Anxa5: (TS28, RT-PCR)
- Zfp54: (TS23, RNA in situ)
- Pola2: (TS28, knock-in reporter) PMID:24194600
- Arl1: (TS20, RNA in situ)
- Ltn1 (listerin E3 ubiquitin protein ligase 1): (TS23, RNA in situ)
- Ccnd2: (TS23, RT-PCR) PMID:35084365; (TS23, RNA in situ); 1 more
- Zfp647: (TS23, RNA in situ)
- Ppm1d: (TS28, RT-PCR) PMID:10756097
- Bcl3: (TS28, knock-in reporter) PMID:24194600
- Samd9l (sterile alpha motif domain containing 9-like): (TS28, knock-in reporter) PMID:24194600
- Bbox1: (TS28, knock-in reporter) PMID:24194600
- Sfrp2: (TS22, RNA in situ) PMID:16700072; (TS21, RNA in situ) PMID:16700072
- Ap2b1: (TS28, RT-PCR) PMID:12383505
- Synpo: (TS21, RNA in situ)
- Rarg: (TS28, RT-PCR)
- Atp1a3 (ATPase, Na+/K+ transporting, alpha 3 polypeptide): (TS28, knock-in reporter) PMID:24194600
- Eif2ak4: (TS28, western) PMID:18996085; (TS28, RT-PCR) PMID:18996085
- D11Pas74: (TS28, RT-PCR) PMID:12383505
- Gtf2a1l: (TS28, RT-PCR) PMID:16412700; (TS27, RT-PCR) PMID:16412700; 5 more
- Chst3: (TS28, RT-PCR)
- Fos: (TS28, RT-PCR)
- Nup50: (TS20, immunohistochemistry) PMID:26515778; (TS23, immunohistochemistry) PMID:26515778; 1 more
- Xlr: (TS26, RT-PCR) PMID:12390899; (TS25, western) PMID:12390899
- Ssbp4: (TS22, RNA in situ) PMID:11044607
- Prom2: (TS28, knock-in reporter) PMID:24194600
- Ube2g1: (TS28, knock-in reporter) PMID:24194600
- Phpt1: (TS28, knock-in reporter) PMID:24194600
- Sox5: (TS28, RT-PCR); (TS23, RNA in situ)
- Tbk1: (TS23, RNA in situ)
- Wnt5b: (TS21, RT-PCR) PMID:17055474; (TS28, RT-PCR) PMID:17055474; 6 more
- Ctnnb1: (TS20, western) PMID:34301885; (TS20, immunohistochemistry) PMID:34301885; 6 more
- Dact1: (TS21, RNA in situ)
- Mthfd2l: (TS28, RT-PCR) PMID:24733394
- Ap3s2: (TS28, knock-in reporter) PMID:24194600
- Cebpz: (TS28, RT-PCR) PMID:8604343; (TS28, RT-PCR); 1 more
- Eif1ad: (TS28, knock-in reporter) PMID:24194600
- Tgfbi: (TS25, RNA in situ) PMID:12963107; (TS21, RNA in situ); 4 more
- Mrpl47: (TS28, knock-in reporter) PMID:24194600
- Itgb7: (TS20, RNA in situ)
- Zbtb1: (TS23, RNA in situ)
- Vav2: (TS28, RT-PCR)
- Tubb4a: (TS28, RT-PCR)
- Lrrc32: (TS28, northern) PMID:8840187
- Mafk: (TS28, RT-PCR) PMID:10409670
- Cbx3: (TS22, RNA in situ) PMID:11044607; (TS28, northern)
- Zbtb37: (TS23, RNA in situ)
- Tfcp2: (TS28, western) PMID:8157699; (TS28, RT-PCR) PMID:8157699; 1 more
- Svopl: (TS20, RNA in situ)
- Gtpbp10: (TS28, knock-in reporter) PMID:24194600
- Zfp236: (TS23, RNA in situ)
- Twist1: (TS23, RNA in situ)
- Zfp324 (zinc finger protein 324): (TS23, RNA in situ)
- Cldn14: (TS22, RNA in situ) PMID:12466854; (TS28, RT-PCR) PMID:12466854
- Dach1: (TS28, knock-in reporter) PMID:24194600
- F8: (TS28, RT-PCR)
- Bcl11b: (TS28, RT-PCR) PMID:10744719
- Mrpl3: (TS28, RT-PCR) PMID:32376682
- Ccm2: (TS28, RT-PCR) PMID:26386873; (TS27, RT-PCR) PMID:26386873
- Grm7: (TS28, knock-in reporter); (TS28, RT-PCR)
- Zeb2: (TS21, RT-PCR) PMID:19864314; (TS23, RNA in situ)
- Ypel1 (yippee like 1): (TS28, knock-in reporter) PMID:24194600
- Zfp422: (TS23, RNA in situ)
- Gart: (TS28, RT-PCR) PMID:12466854
- Creb3l2: (TS23, RNA in situ)
- Cd8a: (TS28, RT-PCR)
- Zfp954: (TS23, RNA in situ)
- Pmpcb: (TS28, knock-in reporter) PMID:24194600
- Tyms: (TS28, knock-in reporter) PMID:24194600
- Robo1 (roundabout guidance receptor 1): (TS20, RT-PCR) PMID:16844427
- Cebpb: (TS23, RNA in situ); (TS21, RT-PCR) PMID:20962249
- Clu: (TS28, northern) PMID:8354695
- Ezh1: (TS23, RT-PCR) PMID:35084365; (TS23, RNA in situ); 1 more
- Fcgrt: (TS23, RNA in situ)
- Hnf1a: (TS23, RNA in situ)
- Dock5 (dedicator of cytokinesis 5): (TS28, northern) PMID:18820033
- Lpar4: (TS28, knock-in reporter) PMID:24194600
- Nfic: (TS23, RNA in situ)
- Dnaaf4: (TS28, RT-PCR) PMID:31107948
- Camk2g: (TS23, RNA in situ)
- App: (TS22, RNA in situ) PMID:12466854; (TS28, RT-PCR) PMID:12466854
- Tacc3: (TS23, RNA in situ)
- Chaf1b: (TS22, RNA in situ) PMID:12466854; (TS28, RT-PCR) PMID:12466854
- Faim2: (TS28, RT-PCR)
- Zfp830: (TS28, knock-in reporter) PMID:24194600
- L3mbtl2: (TS28, northern) PMID:22770845
- Ppp6r2: (TS28, knock-in reporter) PMID:24194600
- C1qtnf2: (TS20, RNA in situ)
- Ahrr: (TS28, knock-in reporter) PMID:24194600
- Nipal3: (TS28, northern) PMID:19738379
- Gabrp: (TS28, RT-PCR)
- Ube2q1: (TS28, RT-PCR) PMID:23108111
- Cbln1: (TS20, RT-PCR) PMID:15533830; (TS23, RT-PCR) PMID:35084365
- Hmgn1 (high mobility group nucleosomal binding domain 1): (TS23, RNA in situ); (TS22, RNA in situ) PMID:12466854; 1 more
- D11Pas73: (TS28, RT-PCR) PMID:12383505
- Stam2: (TS25, knock-in reporter) PMID:22143071; (TS26, knock-in reporter) PMID:22143071
- Mbtps1: (TS23, RNA in situ); (TS21, RNA in situ)
- Chrna2: (TS28, knock-in reporter); (TS28, RT-PCR)
- Phb2: (TS23, RNA in situ)
- Mmrn1: (TS21, RNA in situ); (TS28, RT-PCR) PMID:14996434
- Mir124a-2: (TS21, RT-PCR) PMID:23946534; (TS23, RT-PCR) PMID:38310234; 2 more
- Tmem255a: (TS21, RNA in situ)
- Cdkn2b: (TS22, RT-PCR) PMID:23034635; (TS21, RT-PCR) PMID:28118982
- Sfrp1: (TS23, RNA in situ)
- Tnfaip3: (TS23, RNA in situ)
- Nsf (N-ethylmaleimide sensitive fusion protein): (TS28, knock-in reporter) PMID:24194600
- Msh4: (TS28, RT-PCR) PMID:15527976
- Ubash3a: (TS22, RNA in situ) PMID:12466854
- Tpsab1: (TS28, RT-PCR)
- Larp7: (TS26, RT-PCR) PMID:8842733
- Zmat5: (TS23, RNA in situ)
- Eno2 (enolase 2, gamma neuronal): (TS28, RT-PCR)
- Zfp592: (TS23, RNA in situ)
- Sostdc1: (TS21, RT-PCR) PMID:15533830; (TS21, RT-PCR) PMID:12617826; 5 more
- Ctxn3: (TS21, RNA in situ)
- Lars2: (TS22, RT-PCR) PMID:41255714; (TS20, RT-PCR) PMID:41255714
- Ppp1r9b: (TS28, knock-in reporter) PMID:24194600
- Psmc1: (TS28, RT-PCR)
- Intu: (TS28, western) PMID:20067783
- Apobec1: (TS28, RT-PCR) PMID:15448152
- Amfr: (TS23, RNA in situ)
- Iqgap2: (TS21, RNA in situ); (TS28, knock-in reporter) PMID:24194600
- Pnma8a: (TS21, RNA in situ)
- Cyp4x1: (TS21, RNA in situ)
- Tcf25: (TS23, RNA in situ)
- Safb: (TS28, RT-PCR) PMID:15798188
- Mycl: (TS23, RNA in situ)
- Foxred2: (TS28, knock-in reporter) PMID:24194600
- Plcb4: (TS28, knock-in reporter) PMID:24194600
- Jade1: (TS23, RNA in situ)
- Map4k2: (TS28, RT-PCR); (TS23, RNA in situ)
- Slc43a3 (solute carrier family 43, member 3): (TS28, knock-in reporter) PMID:24194600
- Id1: (TS28, RT-PCR); (TS22, RNA in situ) PMID:11044607; 1 more
- Pde4dip: (TS28, knock-in reporter) PMID:24194600
- Kdm5b: (TS23, RNA in situ)
- Tet1: (TS28, RT-PCR) PMID:25582196; (TS28, RT-PCR) PMID:20639862
- Cd247: (TS28, RT-PCR)
- Aff4: (TS23, RNA in situ)
- Cops5: (TS28, western) PMID:15183309
- Agtr2: (TS21, RT-PCR) PMID:19864314
- Rpl19 (ribosomal protein L19): (TS28, RT-PCR) PMID:10426580
- Nr2f6: (TS23, RNA in situ)
- Abcf1: (TS28, northern) PMID:28542262
- Dhx29: (TS28, knock-in reporter) PMID:24194600
- Etnk2: (TS21, RNA in situ) PMID:15161093; (TS21, RT-PCR) PMID:18755794; 2 more
- 4930555K19Rik: (TS23, RNA in situ)
- Sry: (TS20, RT-PCR) PMID:19864314; (TS21, RT-PCR) PMID:28118982; 3 more
- Dmrt1: (TS20, RNA in situ) PMID:10604464; (TS20, RNA in situ) PMID:10640721; 14 more
- Dtx3l: (TS23, RNA in situ)
- Mtnr1a: (TS28, RT-PCR)
- Slc24a5: (TS28, knock-in reporter) PMID:24194600
- Sdha (succinate dehydrogenase complex, subunit A, flavoprotein (Fp)): (TS28, knock-in reporter) PMID:24194600
- Col3a1: (TS23, RNA in situ)
- Irx5: (TS21, knock-in reporter) PMID:20969841; (TS21, RT-PCR) PMID:20969841; 2 more
- Mid2: (TS23, RNA in situ)
- Scg2: (TS28, knock-in reporter) PMID:24194600
- Gtf2e2: (TS28, knock-in reporter) PMID:24194600
- Nin: (TS28, knock-in reporter) PMID:24194600
- Wnt7b: (TS27, RT-PCR) PMID:18351675; (TS28, RT-PCR) PMID:18351675
- Hnrnpc: (TS28, knock-in reporter) PMID:24194600
- Chn1: (TS28, knock-in reporter) PMID:24194600
- Slc25a3: (TS28, knock-in reporter) PMID:24194600
- Trappc2b: (TS28, knock-in reporter) PMID:24194600
- Gjc1: (TS28, knock-in reporter) PMID:24194600; (TS28, western) PMID:10381888; 1 more
- Mir16-1: (TS28, RT-PCR) PMID:24982181
- Grid1: (TS28, RT-PCR)
- H2-M2: (TS28, RT-PCR) PMID:18416856
- Rb1: (TS21, immunohistochemistry) PMID:19864318; (TS21, western) PMID:19864318
- Arrb1: (TS28, knock-in reporter) PMID:24194600; (TS23, RNA in situ)
- Rhox9: (TS20, RT-PCR) PMID:10864470; (TS20, RNase protection) PMID:10864470
- Zfp821: (TS23, RNA in situ)
- Baz1b: (TS23, RNA in situ)
- Lum: (TS28, knock-in reporter) PMID:24194600
- Klhl4: (TS21, RNA in situ)
- Cox8c: (TS28, RT-PCR) PMID:34326397
- Ppp2r5e: (TS28, northern) PMID:15095873
- Sugt1: (TS28, knock-in reporter) PMID:24194600
- Pecam1: (TS22, immunohistochemistry) PMID:14561636; (TS21, immunohistochemistry) PMID:15963769; 6 more
- Phka2: (TS28, knock-in reporter) PMID:24194600
- S100a11: (TS28, northern) PMID:10497345; (TS24, RT-PCR) PMID:10497345
- Ube2a: (TS28, knock-in reporter) PMID:24194600
- Dmap1: (TS28, knock-in reporter) PMID:24194600
- Stat2: (TS23, RNA in situ)
- Ttc3 (tetratricopeptide repeat domain 3): (TS28, RT-PCR) PMID:12466854; (TS28, RT-PCR) PMID:9603993
- Hoxa5: (TS28, nuclease S1) PMID:3019676; (TS28, RT-PCR)
- Fth1: (TS28, knock-in reporter) PMID:24194600; (TS22, RNA in situ) PMID:11044607
- Crygs: (TS28, knock-in reporter) PMID:24194600
- Angpt1: (TS28, RT-PCR) PMID:9846489
- Gja1: (TS20, RNA in situ); (TS28, western) PMID:10381888; 14 more
- Zfp386: (TS23, RNA in situ)
- Ociad1: (TS28, RT-PCR) PMID:12889067
- Setd4 (SET domain containing 4): (TS28, RT-PCR) PMID:12466854; (TS22, RNA in situ) PMID:12466854
- Ercc6: (TS23, RNA in situ)
- Taf11: (TS23, RNA in situ)
- Zglp1: (TS24, RT-PCR) PMID:21123517; (TS25, RT-PCR) PMID:21123517; 8 more
- Pappa: (TS28, RT-PCR) PMID:21586553
- Serpinb6b: (TS28, RT-PCR) PMID:16175637; (TS23, RNA in situ) PMID:21267068
- Nrbp1: (TS23, RNA in situ)
- Dmrta1: (TS21, RT-PCR) PMID:25082981; (TS21, RT-PCR) PMID:12609607; 4 more
- Dlx3 (distal-less homeobox 3): (TS23, RNA in situ)
- Itm2c: (TS21, RNA in situ) PMID:14595844
- Ghr (growth hormone receptor): (TS28, RNase protection) PMID:7835269; (TS28, RT-PCR)
- Caskin2: (TS28, knock-in reporter) PMID:24194600
- Klf16: (TS23, RNA in situ)
- Pcsk5: (TS28, RT-PCR) PMID:16354705; (TS28, knock-in reporter) PMID:24194600
- Uba1: (TS28, RT-PCR) PMID:8948595
- Capn15: (TS23, RNA in situ)
- Lgr5: (TS21, knock-in reporter) PMID:26939755; (TS21, RNA in situ); 3 more
- Ash2l: (TS28, knock-in reporter) PMID:24194600
- Mars2: (TS28, knock-in reporter) PMID:24194600
- Dnajc3: (TS28, RT-PCR)
- Cript: (TS28, knock-in reporter) PMID:24194600
- Il10rb: (TS28, RT-PCR) PMID:12466854; (TS22, RNA in situ) PMID:12466854
- Dyrk2: (TS28, northern) PMID:11159515
- Lbx2: (TS23, RNA in situ)
- Srebf1: (TS23, RNA in situ)
- Gipc3: (TS28, knock-in reporter) PMID:24194600
- Padi6: (TS25, RT-PCR) PMID:20659469; (TS24, RT-PCR) PMID:20659469; 7 more
- Limk1 (LIM domain kinase 1): (TS28, northern) PMID:8541208; (TS28, RT-PCR)
- Camkmt: (TS20, RT-PCR) PMID:22844512; (TS21, RT-PCR) PMID:22844512
- Cep55: (TS26, immunohistochemistry) PMID:20176808
- Nfyb: (TS23, RNA in situ)
- S100a6: (TS28, knock-in reporter) PMID:24194600
- Jup: (TS28, RT-PCR); (TS28, immunohistochemistry) PMID:8821035; 1 more
- Calb1: (TS28, RT-PCR)
- Pnrc2: (TS23, RNA in situ)
- Nfat5 (nuclear factor of activated T cells 5): (TS21, RNA in situ); (TS28, knock-in reporter) PMID:24194600
- Tet3: (TS28, RT-PCR) PMID:20639862; (TS22, RNA in situ) PMID:11044607
- Ppm1g: (TS28, RT-PCR); (TS28, northern) PMID:8649829; 1 more
- Myo7b: (TS28, knock-in reporter) PMID:24194600
- Toe1: (TS28, knock-in reporter) PMID:24194600
- Zfp689: (TS28, knock-in reporter) PMID:24194600
- Esx1: (TS23, RNA in situ)
- Tmem14a: (TS28, knock-in reporter) PMID:24194600
- Zmym5: (TS23, RNA in situ)
- Macrod2: (TS21, RNA in situ); (TS28, RT-PCR) PMID:30619475; 1 more
- Slc45a3 (solute carrier family 45, member 3): (TS28, knock-in reporter) PMID:24194600
- Ing3: (TS23, RNA in situ)
- Gstm1: (TS21, RT-PCR) PMID:19098141
- Ikzf4: (TS23, RNA in situ)
- Aldh1a7: (TS20, RT-PCR) PMID:19618468
- Uchl1: (TS28, RT-PCR); (TS28, knock-in reporter); 1 more
- Med11: (TS28, knock-in reporter) PMID:24194600
- Pax7: (TS28, knock-in reporter) PMID:24194600
- Sun2: (TS28, knock-in reporter) PMID:24194600
- Smurf1: (TS28, knock-in reporter) PMID:24194600; (TS23, RNA in situ)
- Rrad: (TS28, knock-in reporter) PMID:24194600
- Iws1: (TS28, immunohistochemistry) PMID:30208029
- Dctn2: (TS28, knock-in reporter) PMID:24194600
- Usp9x: (TS23, western) PMID:14516667; (TS21, RNA in situ); 1 more
- Csrnp1: (TS28, northern) PMID:17726538
- Tubb6 (tubulin, beta 6 class V): (TS28, knock-in reporter) PMID:24194600
- Cilk1: (TS28, knock-in reporter) PMID:24194600
- Zp2: (TS27, RT-PCR) PMID:19014927; (TS28, RT-PCR) PMID:18354036
- Pkig: (TS23, RNA in situ)
- Slc6a4: (TS28, RT-PCR) PMID:15858217
- Tert: (TS23, RNA in situ)
- Gata2: (TS22, RNA in situ) PMID:11804789; (TS22, RT-PCR) PMID:15533830; 8 more
- Cand1: (TS23, RNA in situ)
- Rnf186: (TS28, knock-in reporter) PMID:24194600
- Tpp1: (TS28, RT-PCR)
- Syn2: (TS21, RNA in situ)
- Pla2g2c: (TS28, RT-PCR)
- Eps8l1: (TS28, RT-PCR) PMID:14565974
- Spa17: (TS28, western) PMID:11415432; (TS28, RT-PCR) PMID:11415432
- Tns3: (TS21, immunohistochemistry) PMID:28760667
- Pmepa1: (TS28, knock-in reporter) PMID:24194600
- Sipa1l1 (signal-induced proliferation-associated 1 like 1): (TS28, knock-in reporter) PMID:24194600
- Zmiz1: (TS21, RT-PCR) PMID:19931425; (TS20, RT-PCR) PMID:19931425
- Akr1c6: (TS28, northern) PMID:9224647
- Tbc1d2b: (TS23, RNA in situ)
- Tprn: (TS28, knock-in reporter) PMID:24194600
- Hoxb9 (homeobox B9): (TS28, RT-PCR)
- Irx3: (TS20, RT-PCR) PMID:15963769; (TS20, RT-PCR) PMID:20969841; 22 more
